# TC32

Organism: Homo sapiens
Source: Harmonizome dataset DepMap CRISPR Gene Dependency
Set type: cell line
Association: gene-cell line associations by sensitivity of cell line to gene knockdown
Measurement: relative cell proliferation

Ewing Sarcoma cell line (Cancer Dependency Map)

Genes (849):
SMIM2, FGF13, SOX6, CLMP, RGS18, HSD17B11, RPS6KC1, SDC2, FUNDC1, RAG2, NRN1, MAP2K6, B3GALT2, LIG4, ANGPT2, IMPA1, SUV39H2, KCNK2, PID1, SYCE3, RGS2, POGLUT2, TOMM7, SNX25, TCERG1L,
PPP2CB, CBX5, PPP1R14C, LACTB2, SOX1, LYPLAL1, KRTAP1-1, SHD, SERPINB7, RNF216, STXBP5, RDX, NIPAL2, UHMK1, DOK5, KHDC1L, OBI1, RAD21L1, CFAP161, NTM, FCN2, VAV2, TRAM1L1, RIMKLB, DEDD,
TUBB1, NT5C3A, SAMD15, TPMT, TMEM50A, DSEL, TREML2, TCEANC, KLHL15, LPGAT1, PCDH18, TMEM81, S100A4, TEX15, CFAP65, JKAMP, SPA17, HSD11B1, MERTK, TP53TG5, GNG10, ATG10, TM4SF20, RXFP1, SGK1,
ZFHX4, GNG2, SFMBT2, GSPT2, ZGRF1, TIMP2, UBE2E3, GCSAML, TXLNG, FGD4, LRP1B, MAP3K20, ZBED11, ADAT1, AIG1, FCRL4, TFDP3, ITGA9, DUSP16, CDKAL1, NDST3, RRP8, IL18, STEAP2, SHTN1,
TTC13, HNMT, VPS35L, PSPH, IGF2BP1, RGS21, ASCL5, PAK3, GRID2, STMN4, ADCY3, PTGFR, PDE7A, SSC5D, TRIM8, FCGRT, LY96, C11orf71, LBH, MGST3, RAP2A, IQCH, FBN1, ZNF695, POMK,
CXCL14, CER1, CTPS2, PPP2R5C, EDIL3, OR2L5, NBPF3, STAG1, ABCG1, DPPA2, MAN1C1, OR56B4, WDR89, TIPE3, TLK1, MPV17L, PDXDC1, PRX, FGD6, RO60, LYST, PCDHGC3, JAKMIP2, TSACC, RALA,
SLC19A3, GMPR2, SLC16A13, ETV6, YWHAH, FAM114A1, MPG, PSAT1, SLC37A2, CGGBP1, RAB23, FCMR, ULK1, TRIM17, OR8B12, OPRM1, SMYD2, SNX12, SLC6A15, ABCA5, TMCO4, SHISA4, ICAM4, KIF13A, ZNF417,
FLI1, NEDD4, HDAC8, NPTN, CDR2, ZNF205, NLGN2, EEF1D, PUM3, CA5B, DEPDC1, HBM, HOMER3, ZNF174, BPNT1, MANBA, KDM6B, KBTBD2, ASZ1, TRMU, STING1, CBY3, HELZ2, IP6K2, AP3S1,
TNNI3, CUBN, IGF2BP3, CDH11, EXO1, STIM2, CRP, SHPRH, CHML, GABPB2, ACKR4, BAALC, FAM124A, DMBT1, GPD2, EIF4EBP2, NUDT1, ARSA, MYL2, CEP170, PEX2, C6orf62, IMPA2, MYO1F, LDLRAD2,
OR2M4, FAXC, H1-3, MEF2A, LAMA2, CAPNS1, TREX1, HACE1, ADD1, MORC3, LTBP2, BCHE, MVB12B, H3C3, OLA1, ZNF706, HLA-C, ZDHHC7, NREP, PPIG, PTBP3, APOBEC3C, NINJ1, SFXN1, NETO1,
MIPOL1, MLLT3, TUBA3C, TPD52, SLC25A39, GJC1, PAPPA, DAP, RBM6, ENKD1, GFRA2, SYT3, RNF152, GIN1, CATSPERE, KRTAP29-1, TUSC3, LEPROT, FAM234A, IGF2BP2, METTL25, CPNE3, EEF1AKMT2, DPYSL2, TRPC4,
LGALS14, TP53INP1, FASTKD3, SDCCAG8, FRG1, USP6, ZNF701, PROX1, BRINP3, SLC10A6, ADGRA3, KLHL2, AGMO, NTAN1, MEIS1, LPA, ACSS1, PBDC1, CAPN9, WDR76, SLC7A3, ACP3, DTNB, ARL2BP, SP8,
LTAP1, SRSF5, PIGP, FAIM, OSCAR, CIMIP6, SH2D7, ID2, CA6, HDHD5, ZNF12, MTNR1B, DSTN, MPHOSPH9, ANKRD44, RAPGEF2, IL31, PRDM5, DPY19L4, SCN8A, SWSAP1, LYPD4, SSX7, CDYL2, EML6,
EFCAB11, LRRTM2, MYH1, KRTAP12-1, CASP1, GUF1, ASH1L, BTBD9, OR10K1, BARHL2, NUDT16, ZNF780B, OR13H1, PHKA2, CHN2, OR5B3, C16orf89, SULT6B1, BCL11B, STAT5A, AKAP7, LEPR, AGAP1, GALNT2, IFIT3,
PRDM11, ZFP37, DERA, IL12RB2, CAST, SHBG, KRT23, TOMM40L, CTNND1, CASQ1, TAS2R20, TRIM21, ARPP21, OGFOD1, STUM, C6orf58, SMPD1, SPATA4, SEC24A, NTSR2, CHM, OLFML1, RPRD1A, ASNSD1, PGAP3,
MT1X, JAK3, OR10H2, CCDC191, CDC14B, RAP2C, FEZF1, UCP1, ZNF322, EPHA2, PIGO, CENPF, ZNF415, EML4, GBP2, IFFO2, KRABD2, RAB4A, ATG13, ZDHHC2, RNF5, ZC3H12C, CHIC2, FGFBP3, SLC38A11,
BSPRY, SLC50A1, H2BC10, FOXK2, MX2, OTOR, FOXO4, MFHAS1, RNF139, DPF3, LYRM2, PHKA1, OCLN, KMT2A, ADGRE2, CDKL2, PIRT, TIE1, CYB561D2, ZNF280A, SULF1, GALC, ABAT, CCDC106, ANKRD34B,
HCFC1R1, RAVER1, LGR5, CHMP4C, SMAD4, ZCCHC13, MKRN1, GARNL3, OVCA2, SEPTIN10, DLX5, CNTN4, LNPEP, EIF4H, GPT2, IQSEC3, BMPR1A, TMTC2, LIG3, XAGE3, CLK1, LAX1, TMT1B, CYP3A5, MPP4,
TECPR2, OR2D2, GNL1, DNAH3, RBFOX2, ZNF688, LYSET, CPB2, BORCS5, UBQLN2, SPTY2D1, SERINC4, PKIB, ELF4, LBHD1, SH3BP5L, TRAPPC6B, ELOVL1, CCDC78, CAMK1D, ZNF311, MORF4L1, MB21D2, GDAP1, SPMIP3,
FRK, CPT1B, PLCB1, LRRC75A, TLE5, CIBAR1, ELOA2, INPP4B, MX1, RS1, HOXB8, FJX1, DUSP22, ZFP1, KPNA6, POU5F2, PLD5, TTLL6, CFHR1, IGF1, STAT5B, PTPN14, KDM4E, PPM1G, SNTB2,
CAMKK2, HES1, CRY2, PYCR2, AKTIP, OTUB1, TRIM6, SH2B1, NAV1, APOL1, KRTAP5-2, APOL5, IL5RA, GPC6, OR9A4, SERPINA3, SMAD1, KCNJ10, FAM194C, CSK, NEO1, UBE4B, NLRP8, LIX1L, SLFN12,
TSC22D3, ZNF425, CARD16, UBE2K, C2orf69, COG6, ACTA1, KDF1, CAPZA2, FRMD7, EML5, AIM2, SATL1, PPP1CC, BPIFB3, ATP5MC2, LAMB2, PM20D2, HOXC8, PRR30, DUOX2, ATP5MC1, KIF21A, STRA8, ZNF92,
TMEM186, ARHGEF5, OR2AG1, BEAN1, GPT, ARPP19, FGF20, YBX3, TUBA4A, STPG2, TMBIM4, ATAD2, MBIP, CFHR3, HOXC10, ZNF106, ELFN1, MYL12A, SHE, CEACAM6, RASA1, GRP, FRAT1, DPH6, RTN4RL1,
LRRC39, H3C1, BAIAP3, LDHB, RASGRP1, ABRA, LRIG1, FSCN1, ZNF329, STK3, MOS, MED13L, TARM1, STK17B, CCDC50, KRT76, CASZ1, SDC4, ZBTB33, BCL2L12, UBE3A, TRHDE, CFAP58, HJV, ZNF556,
PSEN1, PDIA4, APAF1, ENAH, OR2T8, NUDT12, ITGA7, TMEM192, RIPOR2, NOAZFP, DLG1, METTL15, DNAI4, REST, RXRG, USP33, NFATC2IP, STIP1, NKAIN2, NUP62CL, CFB, PGBD4, KRTAP10-8, RCN1, DISP1,
MGME1, UAP1, EXOC6B, SNRPN, RP1L1, CCP110, DAPK2, TPH2, OPRPN, ZNF800, MLH3, CLCN7, H3C10, SMPD2, TMEM260, ATF7IP2, PAPSS1, TARBP1, IL22RA2, ANXA2, SNX19, COCH, ADCY10, EIF4EBP1, PIP4P2,
PTMS, WASHC3, ZACN, KCTD21, BTRC, TRIM9, PRRG1, GSG1L, AIP, GPR75, VPS13C, GPR55, TMEM143, STIM1, CYB5R2, GPX2, SNX32, UNC13D, QTMAN, CALCB, CYP2A6, ITGA5, TDP2, FREM1, MACROH2A2,
ATP13A3, ZFYVE16, GGH, ZBTB12, CFAP47, DLC1, FEM1A, FH, SETD3, CERK, H1-4, GNAQ, IRS2, MGARP, CRACDL, OR52W1, METRN, CCDC110, AKAP8, KRTAP5-5, MXRA5, PRNP, UNC13A, NUDT16L1, ZNF133,
KIF13B, FOXC2, CLYBL, SERPINB5, SPAG16, CD3E, GNPAT, PRKAR2B, GPR32, C19orf38, SAR1B, C1orf56, H2AC8, RAB11FIP2, BNC2, CDON, MIX23, ABRAXAS1, LYPLA2, DPYD, GAS1, TSR3, KCTD18, SPSB1, ZDBF2,
KIF6, LAP3, LRRC1, IL6ST, ITSN1, APCS, NT5C2, AFF1, BCO1, PRR15L, RNF220, NOS1, DPP9, MPZL2, GLRB, PWWP2A, CD7, EID3, NOCT, PSIP1, TOP2B, ZNF442, NRROS, PTGR1, PPFIA2,
HVCN1, GNG5, GPAT3, DUSP19, ACOT4, OLIG3, BHLHE22, ADD2, H2AC25, GPX8, HLA-DOB, PROSER2, DYNLT2B, GPATCH2, RNF128, PRSS55, HDAC2, TM2D2, GK5, KIAA1328, SIKE1, IPCEF1, VASH2, EPCAM, MICOS13,
ERCC5, FCRLB, NUDT13, SERF2, C1orf35, LZTS1, DLL3, TYW5, MEST, RSPRY1, ZUP1, UACA, MBD4, HDAC11, TTC3, RFXANK, CCT6B, TMEM185A, CPA2, NXN, CYP7A1, TMEM47, MT1HL1, ENPEP, GATM,
FAM110D, ART4, HERPUD2, SCAPER, ZMYND10, NOX4, FUT5, TRAM1, TACR1, TPP1, CD9, MAGEH1, MYH8, LDLRAD3, STARD3NL, SH3BP5, NSD3, NPPA, ZNF714, ESCO2, ZNF700, ZNF599, SMARCD2, MACIR, CPNE7,
TET2, MBNL1, TMEM63B, HOXD10, MAPK1IP1L, PCDHB15, DND1, FBXL6, PCDHB16, CEP112, CAVIN1, SERHL2, HELT, BTBD7, MED15, TNIP3, OR1L1, MTMR7, TIMM17B, BCAP29, RAB15, CHST6, FETUB, BACE1

Link: https://depmap.org/portal/cell_line/ACH-001205
